Organism: Homo sapiens
Source: miEAA, miRTarBase mature

microRNAs (5):
- hsa-let-7d-5p
- hsa-miR-196a-5p
- hsa-miR-184
- hsa-miR-149-5p
- hsa-miR-98-5p

microRNA set: BIN3
